Organism: Homo sapiens
Source: Human Phenotype Ontology gene annotations

Genes with this phenotype in their diseases (2):
- SMARCAL1 (SNF2 related chromatin remodeling annealing helicase 1): Schimke immuno-osseous dysplasia (ORPHA:1830, occasional)
- HTRA1 (HtrA serine peptidase 1): cerebral arteriopathy, autosomal recessive, with subcortical infarcts and leukoencephalopathy 2 (OMIM:600142, 1/1)

Phenotype: Arteriosclerosis of small cerebral arteries
Arteriosclerosis (increased thickness, increased stiffness, loss of elasticity) of the small arteries of the brain.
Identifier: HP:0004931
Parent terms: is a Arteriosclerosis; is a Abnormal cerebral artery morphology
